Disease: trichohepatoenteric syndrome 1
Species: Mus musculus
Database: Alliance of Genome Resources disease annotations
Description: A trichohepatoenteric syndrome that has material basis in homozygous or compound heterozygous mutation in the TTC37 gene on chromosome 5q15.
Identifier: DOID:0111415
Synonyms: SKIC3-RELATED CONDITION; THES1; TTC37-RELATED DISORDERS
Parent terms: is a trichohepatoenteric syndrome
Evidence codes: IEA electronic annotation

Associated genes (1):
- Skic3 (SKI3 subunit of superkiller complex): implicated via orthology, IEA based on SKI3 (Sce), SKIC3 (Hsa)
